# PMC4496176-oncotarget-06-8687-s003.xls-prostate Down-Regulated-04974 Protein Digestion And Absorption 24

Organism: Homo sapiens
Source: Enrichr library Rummagene signatures
Set type: gene sets mined from supplementary tables of open-access papers
Resource: https://rummagene.com/

Labelled down (15):
PLXNA2, STAT1, TCF4, GATA2, TP53, NF1, CCDC6, GATA6, PPARG, TCF12, TBX5, NFE2L1, STAT6, REST, YY1

Study: PMC4496176
